# Fructose and Mannose Degradation

Organism: Rattus norvegicus
Source: SMPDB, Enrichment Map gene sets
Note: members projected from human orthologs

Genes (5):
- Aldob (aldolase, fructose-bisphosphate B)
- Aldoc (aldolase, fructose-bisphosphate C)
- Fbp2 (fructose-bisphosphatase 2)
- Pfkm (phosphofructokinase, muscle)
- Tpi1l2 (triosephosphate isomerase 1 like 2)

Identifier: SMP0063614
